GO term: ESCRT-0 complex
Species: Saccharomyces cerevisiae S288C
Database: Gene Ontology annotations
Description: A protein complex required for the recycling of Golgi proteins, formation of lumenal membranes and sorting of ubiquitinated proteins into those membranes. This complex includes Vps1p and Hse1p in yeast and the Hrs and STAM proteins in mammals.
Identifier: GO:0033565
Synonyms: Hrs/STAM complex; Vps27p-Hse1p complex
Parent terms: is a ESCRT complex
Aspect: cellular component
Evidence codes: IBA biological aspect of ancestor; IPI physical interaction

Genes annotated directly (2):
- HSE1 (ESCRT-0 subunit protein HSE1): part of, IPI with VPS27 PMID:12055639; IPI PMID:20305637; IBA
- VPS27 (ESCRT-0 subunit protein VPS27): part of, IPI with HSE1 PMID:12055639; IPI PMID:20305637; IBA
